GO term: granulocyte colony-stimulating factor signaling pathway
Species: Sus scrofa
Database: Gene Ontology annotations
Description: The series of molecular signals initiated by the binding of the cytokine granulocyte colony-stimulating factor (G-CSF) to its receptor on the surface of a target cell, and ending with the regulation of a downstream cellular process, e.g. transcription. G-CSF binds to the receptor (CSF3R).
Identifier: GO:0038158
Synonyms: CSF3 signaling pathway; G-CSF receptor signaling pathway; G-CSF signaling pathway; granulocyte colony-stimulating factor receptor signaling pathway
Parent terms: is a cytokine-mediated signaling pathway
Aspect: biological process
Evidence codes: IBA biological aspect of ancestor; IEA electronic annotation

Genes annotated directly (3):
- CSF3 (colony stimulating factor 3): involved in, IEA; IBA
- HCLS1 (hematopoietic cell-specific Lyn substrate 1): involved in, IEA
- HAX1 (HCLS1 associated protein X-1): involved in, IBA; IEA
